Organism: Homo sapiens
Source: Harmonizome dataset GO Biological Process Annotations 2025
Set type: biological process
Association: gene-biological process associations from curated gene annotations
Measurement: association by literature curation

Genes (7):
CENPA, CENPI, CENPW, HJURP, MIS18A, NASP, OIP5

Gene set: chromatin remodeling at centromere
Dynamic structural changes in centromeric DNA. (Gene Ontology, GO_0031055)
Link: http://amigo.geneontology.org/amigo/term/GO:0031055
